Organism: Sus scrofa
Source: Gene Ontology annotations
Aspect: cellular component
Evidence codes: IEA electronic annotation

Genes annotated directly (1):
- ISCA2 (iron-sulfur cluster assembly 2): part of, IEA

GO term: mitochondrial [4Fe-4S] assembly complex
A protein complex capable of condensing two 2Fe-2S clusters into one 4Fe-4S center in mitochondria. In S. cerevisiae, it consists of Isa1 and Isa2. In humans it consists of ISCA1 and ISCA2. Additional proteins may be present.
Identifier: GO:0120510
Synonyms: ISA complex
Parent terms: is a mitochondrial protein-containing complex; is a iron-sulfur cluster assembly complex
